M14.44 Protein synthesis
Homo sapiens, BloodGen3 blood transcription modules

Module aggregate: A2
Method: co-expression across 16 blood transcriptome conditions

Genes (18):
- GRPEL1 (GrpE like 1, mitochondrial)
- HMGB1 (high mobility group box 1)
- ZMYM4 (zinc finger MYM-type containing 4)
- ORC2 (origin recognition complex subunit 2)
- TYW2 (tRNA wybutosine-synthesizing protein 2)
- DCUN1D5 (defective in cullin neddylation 1 domain containing 5)
- BLOC1S5 (biogenesis of lysosomal organelles complex 1 subunit 5)
- LARP4 (La ribonucleoprotein 4)
- DDX52 (DExD-box helicase 52)
- KPNA3 (karyopherin subunit alpha 3)
- ATP23 (ATP23 metallopeptidase and ATP synthase assembly factor homolog)
- COMMD2 (COMM domain containing 2)
- GON7 (GON7 subunit of KEOPS complex)
- SMARCA5 (SNF2 related chromatin remodeling ATPase 5)
- STX2 (syntaxin 2)
- ZNF75D (zinc finger protein 75D)
- LRR1 (leucine rich repeat protein 1)
- CYP20A1 (cytochrome P450 family 20 subfamily A member 1)
